GO term: long-chain-alcohol oxidase activity
Species: Bos taurus
Database: Gene Ontology annotations
Description: Catalysis of the reaction: 2 long-chain alcohol + O2 = 2 long-chain aldehyde + 2 H2O.
Identifier: GO:0046577
Synonyms: fatty alcohol oxidase activity; long-chain fatty alcohol oxidase activity
Parent terms: is a oxidoreductase activity, acting on the CH-OH group of donors, oxygen as acceptor
Aspect: molecular function
Evidence codes: IEA electronic annotation

Genes annotated directly (1):
- ALDH3A2 (aldehyde dehydrogenase 3 family member A2): enables, IEA
